microRNA set: KCNQ1OT1
Species: Homo sapiens
Database: miEAA, NPInter mature

microRNAs (169):
hsa-miR-301a-3p, hsa-miR-6884-5p, hsa-miR-139-3p, hsa-miR-3118, hsa-miR-4782-5p, hsa-miR-331-3p, hsa-miR-320d, hsa-miR-218-1-3p, hsa-miR-378h, hsa-miR-136-3p, hsa-miR-665, hsa-miR-93-3p, hsa-miR-3681-3p, hsa-miR-4458, hsa-miR-125b-5p, hsa-miR-27b-3p, hsa-miR-33a-3p, hsa-miR-23a-3p, hsa-miR-487b-3p, hsa-miR-134-5p, hsa-miR-217-5p, hsa-miR-196b-3p, hsa-miR-216a-3p, hsa-miR-195-3p, hsa-miR-186-3p,
hsa-miR-326, hsa-miR-382-5p, hsa-miR-9-5p, hsa-miR-370-3p, hsa-miR-16-1-3p, hsa-miR-378i, hsa-miR-96-5p, hsa-miR-18a-3p, hsa-miR-106a-3p, hsa-miR-1224-3p, hsa-miR-199a-5p, hsa-miR-205-5p, hsa-miR-28-3p, hsa-miR-3129-5p, hsa-miR-376b-3p, hsa-miR-125a-3p, hsa-miR-188-3p, hsa-miR-876-5p, hsa-miR-23c, hsa-miR-143-3p, hsa-miR-215-5p, hsa-miR-4306, hsa-miR-491-3p, hsa-miR-424-5p, hsa-miR-487a-3p,
hsa-miR-23b-3p, hsa-miR-499a-3p, hsa-miR-486-3p, hsa-miR-154-3p, hsa-miR-190a-5p, hsa-miR-301b-3p, hsa-miR-299-3p, hsa-miR-422a, hsa-miR-4735-5p, hsa-miR-34a-3p, hsa-miR-204-3p, hsa-miR-1298-5p, hsa-miR-190b-5p, hsa-miR-449a, hsa-miR-1271-3p, hsa-miR-5195-3p, hsa-miR-433-3p, hsa-miR-129-5p, hsa-miR-362-5p, hsa-miR-182-3p, hsa-miR-450a-1-3p, hsa-miR-33b-3p, hsa-miR-29b-2-5p, hsa-miR-329-3p, hsa-miR-520f-3p,
hsa-miR-425-5p, hsa-miR-497-3p, hsa-miR-526b-3p, hsa-miR-3184-3p, hsa-miR-519d-3p, hsa-miR-130a-3p, hsa-miR-3064-3p, hsa-miR-146a-3p, hsa-miR-877-3p, hsa-miR-21-3p, hsa-miR-135b-5p, hsa-miR-378e, hsa-miR-376a-3p, hsa-miR-532-3p, hsa-miR-760, hsa-miR-145-3p, hsa-miR-6088, hsa-miR-138-1-3p, hsa-miR-378a-5p, hsa-miR-346, hsa-miR-3529-5p, hsa-miR-378c, hsa-miR-129-2-3p, hsa-miR-454-3p, hsa-miR-429,
hsa-miR-342-3p, hsa-miR-423-5p, hsa-miR-892c-3p, hsa-miR-146b-5p, hsa-miR-374b-3p, hsa-miR-7-2-3p, hsa-miR-6504-3p, hsa-miR-200a-5p, hsa-miR-3167, hsa-miR-330-3p, hsa-miR-3139, hsa-miR-140-3p, hsa-miR-375-3p, hsa-miR-141-3p, hsa-miR-1197, hsa-miR-488-3p, hsa-miR-4770, hsa-miR-4319, hsa-miR-199b-5p, hsa-miR-378d, hsa-miR-214-5p, hsa-miR-338-3p, hsa-miR-758-3p, hsa-miR-149-3p, hsa-miR-378f,
hsa-miR-379-3p, hsa-miR-200b-5p, hsa-miR-296-3p, hsa-miR-582-3p, hsa-miR-219a-5p, hsa-miR-200c-3p, hsa-miR-6866-3p, hsa-miR-320c, hsa-miR-378b, hsa-miR-208b-3p, hsa-miR-409-5p, hsa-miR-4429, hsa-miR-449b-3p, hsa-miR-192-3p, hsa-miR-211-3p, hsa-miR-374a-3p, hsa-miR-15b-5p, hsa-miR-412-3p, hsa-miR-4676-3p, hsa-miR-590-3p, hsa-miR-7153-5p, hsa-miR-613, hsa-miR-18b-5p, hsa-miR-208a-3p, hsa-miR-6893-3p,
hsa-miR-431-5p, hsa-miR-20b-3p, hsa-miR-138-2-3p, hsa-miR-708-3p, hsa-miR-377-3p, hsa-miR-133b, hsa-miR-185-3p, hsa-miR-320b, hsa-miR-4500, hsa-miR-384, hsa-miR-668-3p, hsa-miR-103a-2-5p, hsa-miR-34c-5p, hsa-miR-202-3p, hsa-miR-106b-3p, hsa-miR-371a-3p, hsa-miR-181b-3p, hsa-miR-670-5p, hsa-miR-25-3p
